Therapeutic Target Database, literature-reported target

Drugs by highest clinical status
Phase 3: L-citrulline (agonist)
Investigative: L-ornithine (agonist); L-lysine (agonist); L-serine (agonist); calindol (modulator (allosteric modulator))

Function: Receptor activated by amino acids with a preference for basic amino acids such as L-Lys, L-Arg and L-ornithine but also by small and polar amino acids. The L-alpha amino acids respond is augmented by divalent cations Ca(2+) and Mg(2+). Activated by extracellular calcium and osteocalcin. Seems to act through a G(q)/G(11) and G(i)-coupled pathway. Mediates the non-genomic effects of androgens in multiple tissue. May coordinate nutritional and hormonal anabolic signals through the sensing of extracellular amino acids, osteocalcin, divalent ions and its responsiveness to anabolic steroids.
Synonyms: hGPRC6A; hGPCR33; G-protein coupled receptor family C group 6 member A
Gene: GPRC6A
Target: G-protein coupled receptor GPCR33 (GPRC6A)
